# NCCSTCK140

Organism: Homo sapiens
Source: Harmonizome dataset CCLE Cell Line Gene CNV Profiles
Set type: cell line
Association: gene-cell line associations by copy number variation of gene across cell lines
Measurement: copy number variation by microarray

A immortal human stomach-derived cell line cell that has the characteristics: Human cell line derived from stomach cancer. (Cell Line Ontology, CLO_0050803)

High copy number (873):
ZNF286A MIR1-2 MIR133A1 MIB1 SNRPD1 ESCO1 GREB1L PPP1R2C MIR320C1 ABHD3 ROCK1 CHL1 GATA6 CTAGE1 DUSP21 EPHA3 KRABD4 MAOB NDP FUNDC1 DIPK2B MAOA CASK CHST7 SYNGR4
KDELR1 CYTH2 LMTK3 NTN5 CA11 DBP SPHK2 RPL18 SACK1E SPACA4 BCAT2 FUT2BP C19orf73 LIN7B CGB2 CGB7 SNAR-G1 NTF4 CGB8 CGB5 SNAR-G2 CGB1 LINC01545 RP2 ZNF674-AS1
SLC9A7 KCNJ14 GRWD1 GRIN2D HRC TRPM4 PPFIA3 NUCB1 FTL BAX DHDH HSD17B14 LHB RUVBL2 CGB3 GYS1 EMP3 PLA2G4C CABP5 TMEM143 ODAD1 ZNF114 CARD8-AS1 LIG1 SNAR-C3
SNAR-C4 SNAR-A13 SNAR-A12 SNAR-C2 SNAR-A2 SNAR-A1 SNAR-C5 SNAR-C1 TPRX1 CRX SULT2A1 RASIP1 MAMSTR IZUMO1 FUT1 FGF21 FUT2 SNRNP70 KCNA7 EFHC2 ZNF674 MIR4324 RGN PLEKHA4 PPP1R15A
ELSPBP1 CARD8 BSPH1 SELENOW EHD2 SIGLEC16 SIGLEC11 KDM6A JADE3 KLK7 KLK6 KLK5 KLK4 CD37 DKKL1 TEAD2 NAPSA KCNC3 RBM10 NDUFB11 INE1 SNORA11C USP11 ZNF157 UBA1
CDK16 SNAR-B1 SNAR-B2 SNAR-D MIR3190 MIR3191 TULP2 MYH14 ZNF473 IZUMO2 MEIS3 DHX34 BICRA BBC3 C5AR1 C5AR2 INAFM1 CCDC9 MIR222 MIR221 KLK8 KLK12 KLK9 KLK11 KLK10
CTU1 SIGLEC7 SIGLEC17P CD33 SIGLECL1 MIR125A MIRLET7E MIR99B SPACA6 GPR32 TMEM277P SNORD88C SNORD88B KLK1 SNORD88A ACP4 C19orf48P MYBPC2 LRRC4B JOSD2 ASPDH SYT3 EMC10 POLD1 GARIN5A
NR1H2 SPIB SNAR-F C19orf81 KLK3 KLKP1 KLK2 NAPSB SLC6A16 SIGLEC8 FLT3LG KASH5 PIH1D1 SLC17A7 PTH2 GFY ALDH16A1 MIR4749 PNKP ZNF766 MIR643 ZNF480 ZNF473CR KLK14 KLK13
SOD2 SIGLEC9 TMEM160 ARHGAP35 IGLON5 WTAP FUZ MED25 PTOV1-AS1 PTOV1 CLEC11A SHANK1 ZNF610 KPTN ZNF541 NKG7 CLDND2 ETFB LIM2 VSIG10L C19orf84 HAS1 LOC100129083 SIGLEC10 FPR1
DYNLT1 RPL13A RPS11 SNORD34 SNORD35A MIR150 SNORD33 SNORD35B SNORD32A RRAS CEACAM18 PRRG2 PRR12 ZC3H4 TAGAP RSPH3 MRPL18 TCP1 SNORA29 SNORA20 SAE1 LOC100129518 ACAT2 VRK3 MIR4751
ATF5 PPP2R1A AP2S1 SNAR-E NPAS1 OSTCP1 AP2A1 ZNF611 ZNF600 ZNF528 ZNF880 ZNF83 LOC100288814 MIR3918 ZNF137P ZNF701 NAPA-AS1 SLC8A2 NAPA ADM5 MIR5088 SCAF1 NOSIP IRF3 LINC01530
SIGLEC6 SIGLEC12 LINC02901 SLC22A2 MAS1 LPAL2 ZNF836 SLC22A3 AIRN LOC729603 IGF2R SLC22A1 PNLDC1 FNDC1 FPR2 CPT1C NUP62 PPP5D1P PNMA8B CALM3 ZNF320 PLG SLC1A5 STRN4 FKRP
FAM90A27P BIRC8 DACT3-AS1 GNG8 DACT3 PTGIR TSKS EZR TBC1D17 AKT1S1 MIR4750 SHROOM2 ZNF534 FAM9A HCCS PRMT1 SYTL3 ZNF175 FCGRT BCL2L12 ZNF160 ZNF577 PRKD2 MIR320E MIR4731
ZNF808 CCDC8 PNMA8A KLK15 ZNF816 GOLGA8DP SIGLEC5 NCR1 NLRP7 VN1R4 VN1R2 VN1R1 ZNF749 ZNF17 ZNF845 ZNF677 ZNF765 EEF1DP3 ZNF525 FAM9B AMELX FPR3 ZNF471 ZNF667-AS1 FCAR
IL4I1 RCN3 ZNF415 ZNF347 ZNF613 ZNF702P ZNF578 TRAPPC2B ZNF547 ZNF543 ZNF548 ZNF304 GOLGA6L1 NOP53 SNORD23 SNRPD2 QPCTL MIR642A MIR642B GIPR EML2 MIR330 EML2-AS1 ZNF417 CLCN4
ZNF586 MAP3K4 ZNF416 ZIK1 ZNF530 ZNF134 ZNF550 ZNF773 ZNF154 ZNF671 ZNF551 TVP23C ZNF776 AGPAT4-IT1 GPR143 ZNF460 PEG3 PEG3-AS1 MIMT1 CBLL2 AGPAT4 ANOS1 VCX3B NLRP2 ZNF616
YY2 TMEM181 ZNF667 GPR4 OPA3 RTN2 FOSB VASP PPM1N EGFL6 GEMIN8 CDRT4 ZNF649 ZNF221 ZNF226 TEKT3 ZNF233 PTCHD1 ZNF582 ZNF835 SMIM17 ZNF419 ZNF772 DMPK SIX5
DMWD LOC388553 FBXO46 MIR769 PGLYRP1 CCDC61 NOVA2 NANOS2 TPM3P9 ZNF542P FKBP1AP1 ZNF587B ZNF587 ZNF814 ZNF582-DT ZNF816-ZNF321P ZNF583 VCX2 MIR651 LILRP2 ZNF211 ZSCAN4 ZNF628 NAT14 ISOC2
UBE2S SHISA7 MSL3 TLR7 LINC01203 CYP2A13 ZIM2 ZNF761 PHEX-AS1 TBL1X WWC3 PSG9 GLRA2 ZNF813 AURKC ZNF805 HIF3A PPP5C CNKSR2 PHEX ZFP28 ZNF579 FIZ1 ERCC2 KLC3
SYMPK ERCC1 POLR1G ZNF614 ZNF841 DDX53 TCEANC ZNF552 ZNF222 ZNF223 ZNF284 GP6 ZNF350 ZNF234 ZSCAN1 ZNF321P ZNF155 CYP2F1 ZNF404 ZNF45 LOC100505715 ZNF180 SBK3 SBK2 ZNF229
CEACAM20 TVP23C-CDRT4 ZNF227 ZNF235 ZNF112 CKM MARK4 IGFL4 IGFL3 IGFL2 DKFZP434J0226 IGFL1 ZNF135 PMP22 ZNF544 EXOC3L2 BLOC1S3 GRIK5 ZNF574 RSPH6A EXOSC5 B9D2 TMEM91 LOC100128398 ZNF418
ZIM3 DUXA TMEM86B ZNF665 ZNF8 PPP6R1 MYPOP IRF2BP1 FOXA3 LOC646862 ZNF584 LILRB1 TMEM150B LILRB4 HSPBP1 ZNF549 SSC5D ZNF264 RPL28 BRSK1 GARIN5B IL11 TMEM190 TMEM238 KMT5C
COX6B2 FAM9C ATXN3L TLR8-AS1 TLR8 HNRNPUL1 CCDC97 AXL FANCB MOSPD2 KLHL34 SMPX MBTPS2 ZNF470 ZNF524 NLRP5 PPP1R13L TRAPPC2 RAB9A OFD1 ZNF224 ZNF225 LOC100379224 ZNF230 IRGC
ZNF283 POU2F2 LOC100505622 MIR4323 RABAC1 ATP1A3 PRPS2 IRGQ PLAUR PINLYP XRCC1 ZNF576 ZNF575 CADM4 SRRM5 ZNF428 ETHE1 USP29 ZNF28 ZSCAN22 ZNF329 CYP2G1P NKPD1 TRAPPC6A PPP1R37
CLASRP ZNF296 GEMIN7 MIR4767 B3GNT8 BCKDHA TGFB1 ERICH4 DMAC2 VSTM1 TARM1 ZNF256 C19orf18 ZNF606 CEACAM7 ZNF274 PSG7 ZSCAN5B GALP ZNF132 ZNF865 LILRA1 MIR4754 ZNF497 A1BG
A1BG-AS1 ZNF837 TMSB4X GS1-600G8.3 ZNF444 ASB9 PIGA VEGFD ASB11 CD79A RPS19 LYPD4 DMRTC2 ARHGEF1 EPS8L1 U2AF2 ZNF580 CCDC106 ZNF581 OSCAR SMS CEACAM3 RDH13 ZNF432 FBXW10B
CEACAM22P MYADM LOC284344 GPM6B CYP2S1 LYPD5 KCNN4 SMG9 LYPD3 PHLDB3 ZSCAN18 SULT2B1 ZNF615 TNNT1 PTPRH DNAAF3 TNNI3 SYT5 CEACAM21 DPRX CEACAM5 CEACAM4 LOC284379 ZNF784 LILRA2
KIR3DX1 CYP2B6 MIR517B MIR520G MIR520D MIR518D MIR517C MIR518A2 MIR516B1 MIR521-1 MIR518A1 MIR519A1 MIR516A1 MIR527 MIR518E MIR522 MIR520H NLRP13 ZNF787 NLRP4 LINC00662 TRIM16 NUMBL COQ8B CLTRN
BMX CA5B AP1S2 ZRSR2 INE2 NDUFA3 SCARNA9L RPS6KA3 EIF1AX BEND2 ZNF324B LILRA3 LAIR2 NLRP11 CACNG6 CACNG8 MIR935 IGSF23 NLRP8 PSG2 MIR1283-2 MIR516A2 MIA RAB4B-EGLN2 RAB4B
EGLN2 MIA-RAB4B TEX101 MIR548AJ2 PRG1 CD177 ZNF71 MIR519A2 RELB CYP2A6 PSG6 MIR512-1 MIR512-2 MIR498 MIR1323 MIR520E MIR519E MIR515-2 MIR515-1 MIR520B MIR523 MIR520F MIR525 MIR517A MIR524
MIR526A1 MIR521-2 MIR519C MIR526B MIR518C MIR518B MIR1283-1 MIR519D MIR520A MIR520C MIR518F TMC4 CNOT3 HNRNPA1P10 LENG1 MBOAT7 ZNF331 PSG4 MIR516B2 MIR526A2 EPN1 CYP2B7P RAI2 SCML1 ITPKC
ACTMAP ACE2 TFPT PRPF31 LOC729609 MIR23C MAP7D2 PPP1R12C APOC2 APOC4 APOC1P1 APOC4-APOC2 CLPTM1 MIR4531 NLRP12 MIR371B MIR373 MIR371A MIR372 CACNG7 PRKCG CXCL17 CNFN LIPE CIC
PRR19 MEGF8 PAFAH1B3 TMEM145 PSG11 GRPR MID1 SNRPA TSEN34 MIR4770 NLGN4X ZSCAN5A CEACAM6 PUDP PCDH17 PCAT19 VCX MIR519B CDC42EP5 LENG9 LENG8 CFHR1 LILRB5 ARHGAP6 LAIR1
BCLAF3 ZNF468 SCML2 CDKL5 RS1 APOC1 LILRA4 PVR CEACAM1 CEACAM8 PSG1 PNPLA4 VCX3A GSK3A ERF LILRA5 PDHA1 CA5BP1 PHKA2-AS1 PHKA2 APOE CEACAM19 LILRB2 MIR548AX S100G
RBBP7 RPS9 ZNF526 DEDD2 TTYH1 FRMPD4 REPS2 SH3KBP1 MIR4697 IGSF9B ADGRG2 MAP3K15 NUDT15 MIR1288 CEACAM16 PPEF1 NECTIN2 TOMM40 BCAM MIR4752 CTPS2 TXLNG NLRP9

Low copy number (487):
ZNF516, ACTN2, GPR161, PPP2R2B, PDLIM1, ITGAV, ZC3H15, PCSK6, THADA, LOC440704, MBD2, TSHR, EVC2, GRIA3, ODR4, TPR, OCLM, PRG4, NXN, SMOC2, ATP8B2, AQP10, MIR3121, FLJ23867, STX6,
LINC01699, IER5, TOR3A, GS1-279B7.1, IVNS1ABP, LHX4-AS1, RASAL2-AS1, SEC16B, PTGS2, PDC, COL5A2, MIR3129, SLC40A1, MSTN, HIBCH, PMS1, DIRC1, INPP1, MIR1245B, ASNSD1, MIR3606, MIR1245A, MFSD6, ORMDL1, COL3A1,
NEMP2, NABP1, ANKAR, EDEM3, TSEN15, CEP350, RNF2, TRMT1L, TOR1AIP2, ACBD6, SHCBP1L, RGS8, ZSWIM2, MIR561, C1orf21, PCGEM1, FAM20B, CCBE1, NPHS2, LOC730102, MIR488, IK, NDUFA2, DND1, CD14,
WDR55, TMCO6, MIR3655, SLC35A4, EIF4EBP3, APBB3, SRA1, HBEGF, SLC4A9, PCDHB2, TAF7, SLC25A2, PCDHB4, ARAP3, RELL2, LOC100505658, HDAC3, FCHSD1, PCDHB5, PCDHB1, PCDHGB8P, PCDHB17P, PCDHB6, PCDHB18P, PCDHB15,
PCDHB19P, PCDHB14, VTRNA1-3, VTRNA1-1, HARS2, ZMAT2, HARS1, AKAP19, NAB1, MYO1B, APOBEC4, SMG7, NCF2, SMG7-AS1, DHX9, ARPC5, COLGALT2, QSOX1, MR1, ZNF648, RNASEL, LOC284648, TFPI, FAM171B, GULP1,
HPSE2, ZNF324, ANGPTL1, POU4F3, LOC284395, TEX35, MIR4424, C1orf220, PLA2G4A, CDC23, KIF20A, REEP2, WNT8A, FAM53C, ETF1, SNORD63, HSPA9, IGIP, PURA, SNORA74A, SNHG4, ANKHD1, ANKHD1-EIF4EBP3, PCDHB3, PCDHB7,
PCDHA12, PCDHAC1, PCDHA13, PCDHAC2, PCDHB16, PCDHB8, VTRNA1-2, CASC15, WDR75, OSGEPL1, HMCN1, ECSCR, RGL1, TOR1AIP1, LINC00272, GLUL, RGSL1, RGS16, TEDDM1, LAMC1, PAPPA2, MIR5197, RALGPS2, BRINP2, TCERG1,
GPR151, LARS1, RBM27, HMHB1, SPRY4, GNPDA1, RNF14, NDFIP1, PCDH1, LOC729080, MZB1, PROB1, SPATA24, SLC23A1, EGR1, GFRA3, CDC25C, KDM3B, CYSTM1, PFDN1, DIAPH1, PCDHB11, PCDHB13, PCDHB12, GLS,
BRD8, NME5, PPP2R2B-IT1, STING1, MIR99AHG, LAMC2, YIPF5, ASTN1, KCTD16, CAVIN2, ZNF804A, FAM13B, PKD2L2, MYOT, NPY6RP, HNRNPA0, PCDH12, DNAJC18, GRXCR2, PCDHB9, PCDHB10, NPL, TMEFF2, STAT4, ARHGAP26-AS1,
KIAA1614, CXXC5, FAM163A, FSIP2, MATR3, LHX4, DELE1, PRELID2, PAIP2, EXD3, NRG2, MBP, KLHL3, MIR874, CACNA1E, CALCRL, BRINP3, PLAC8L1, RASAL2, ABL2, NRG3, PCDHGC4, PCDHGC3, PCDHGC5, NR3C1,
LRRTM2, UBE2D2, TDRD5, NMNAT2, SH3RF2, SPINK1, PSMG4, JAKMIP2, TIFAB, DCANP1, MACROH2A1, LINC02900, STK32A, CXCL14, SMAD5-AS1, LOC389332, VTRNA2-1, SMAD5, PCDHGA12, PCDHGB5, PCDHGA9, PCDHGA1, PCDHGA10, PCDHGB3, PCDHGA3,
PCDHGB4, PCDHGA2, PCDHGA8, PCDHGA11, PCDHGB6, PCDHGA6, PCDHGA5, PCDHGA4, PCDHGA7, PCDHGB2, PCDHGB1, PCDHGB7, SIL1, PARD3, JAKMIP2-AS1, PITX1, CAMLG, SEC24A, SLC25A48, IL9, LECT2, C5orf24, DDX46, TGFBI, XTBD1,
SAR1B, NEUROG1, CATSPER3, MIR4461, TXNDC15, PCBD2, NIBAN1, LOC340074, UBE2B, MIR3661, SKP1, TCF7, XPR1, DPYSL3, CDKL3, COPS8, TRPC7, ARHGAP26, FGF1, FBXL21P, JADE2, PPP2CA, STAT1, SWT1, IL3,
C5orf15, PDLIM4, SLC22A4, MIR3936, MIR4460, HSPA4, ZCCHC10, SHROOM1, UQCRQ, LEAP2, GDF9, SOWAHA, P4HA2, CSF2, RAB17, PRLH, IL4, CCNI2, IL13, SEPTIN8, VDAC1, MIR3936HG, MIR1289-2, PRKN, MIR4633,
AFF4, ISOC1, CTNNA1, PSG8, ACSL6, LINC01107, COL6A3, IL5, KIF3A, RAD50, RBM44, MINAR2, SOAT1, SLC27A6, SIGLEC14, ASB1, NBPF10, IRF1, IFT54, SCLY, ESPNL, LOC643387, HES6, PER2, LOC151174,
SLC22A5, FLJ43879, ACKR3, GRAMD2B, FNIP1, HINT1, LYRM7, NOTCH2NLA, KLHL30, ILKAP, MIR2467, GBX2, CYCSP52, ETV3, ETV3L, PRKAB2, PDIA3P1, INSRR, SH2D2A, PHAX, ALDH7A1, ISG20L2, METTL25B, MRPL24, CRABP2,
HDGF, PRCC, HYDIN2, FCRL4, TWIST2, MIR4269, MIR4441, DRC11, ASB18, CHD1L, C5orf63, PRRC1, FCRL2, CD5L, FCRL1, FCRL3, LRRC71, MIR765, ADAMTS19, FMO5, ARHGEF11, SPMIP10, BCAN, NES, GPHRB,
CARINH, GJA8, FCRL5, ACP6, UBE2F, RAMP1, MGC16025, RBM8A, GNRHR2, PEX11B, HJV, TXNIP, ITGA10, POLR3GL, ANKRD34A, LIX1L, MIR9-1, MIR9-1HG, BGLAP, CTXN3, SLC12A2-DT, GPATCH4, TTC24, NAXE, RNPEPL1,
MARCHF3, NTRK1, PEAR1, HAPLN2, MIR149, PP14571, LOC728989, MIR5087, UBE2F-SCLY, FSTL4, LOC150935, RHBG, MIR4440, SLC12A2, FBN2, NUDT17, TSACC, PAQR6, SEC22B, PIAS3, POLR3C, CD160, TMEM79, GLMP, VHLL,
SMG5, PMF1, PMF1-BGLAP, MEF2D, GPHRA, MAB21L4, AGXT, DUSP28, CAPN10, MLPH, PDZK1, IQGAP3
